Organism: Homo sapiens
Source: Harmonizome dataset PFOCR Pathway Figure Associations 2024
Set type: pathway
Association: protein-pathway associations extracted from figures in published literature
Measurement: association by literature curation

Genes (12):
APC, EGFR, MLH1, PTEN, CTNNB1, BAX, BRAF, TGFBR2, SMAD4, TP53, PIK3CA, KRAS

Gene set: PMC2843693__F2
Molecular Origins of Cancer (Pathway Figure Optical Character Recognition, )
Study: PMC2843693
Link: https://pfocr.wikipathways.org/figures/PMC2843693__F2.html
